# LINC02433

Organism: Homo sapiens
Source: Enrichr library lncHUB lncRNA Co-Expression
Set type: genes whose expression correlates most with the named gene across public RNA-seq samples
Resource: https://amp.pharm.mssm.edu/lnchub/

Genes (100):
- KCNJ3 (potassium inwardly rectifying channel subfamily J member 3)
- ZNF81 (zinc finger protein 81)
- GASK1B (golgi associated kinase 1B)
- SLC39A6 (solute carrier family 39 member 6)
- TAS2R30 (taste 2 receptor member 30)
- FNIP1 (folliculin interacting protein 1)
- GJA1 (gap junction protein alpha 1)
- PTPN1 (protein tyrosine phosphatase non-receptor type 1)
- TXNDC8 (thioredoxin domain containing 8)
- TPRG1 (tumor protein p63 regulated 1)
- USP14 (ubiquitin specific peptidase 14)
- RABEP1 (rabaptin, RAB GTPase binding effector protein 1)
- ZFX (zinc finger protein X-linked)
- RLIM (ring finger protein, LIM domain interacting)
- MALRD1 (MAM and LDL receptor class A domain containing 1)
- POU5F2 (POU domain class 5, transcription factor 2)
- DSPP (dentin sialophosphoprotein)
- ANKRD26 (ankyrin repeat domain 26)
- ZNF587B (zinc finger protein 587B)
- DNAH14 (dynein axonemal heavy chain 14)
- ZNF860 (zinc finger protein 860)
- AGTR1 (angiotensin II receptor type 1)
- CT62 (cancer/testis associated 62)
- OR10D3 (olfactory receptor family 10 subfamily D member 3)
- CLEC3A (C-type lectin domain family 3 member A)
- ZNF41 (zinc finger protein 41)
- ENPP5 (ectonucleotide pyrophosphatase/phosphodiesterase family member 5)
- OR8D2 (olfactory receptor family 8 subfamily D member 2)
- AKAP5 (A-kinase anchoring protein 5)
- CLOCK (clock circadian regulator)
- XBP1 (X-box binding protein 1)
- GPATCH2 (G-patch domain containing 2)
- CLDN25 (claudin 25)
- SPICE1 (spindle and centriole associated protein 1)
- DCPH1 (damage control phosphatase 1)
- SCUBE2 (signal peptide, CUB domain and EGF like domain containing 2)
- ZNF493 (zinc finger protein 493)
- UBN2 (ubinuclein 2)
- MAP3K2 (mitogen-activated protein kinase kinase kinase 2)
- ESR1 (estrogen receptor 1)
- AFF4 (ALF transcription elongation factor 4)
- IRX2-DT (IRX2 divergent transcript)
- BOLL (boule RNA binding protein)
- PGGT1B (protein geranylgeranyltransferase type I subunit beta)
- ZBTB41 (zinc finger and BTB domain containing 41)
- GDAP2 (ganglioside induced differentiation associated protein 2)
- GLIPR1L1 (GLIPR1 like 1)
- NOTCH2NLA (notch 2 N-terminal like A)
- DENND1B (DENN domain containing 1B)
- PUS7L (pseudouridine synthase 7 like)
- WDR74 (WD repeat domain 74)
- SLC4A7 (solute carrier family 4 member 7)
- ZNF451 (zinc finger protein 451)
- SPOPL (speckle type BTB/POZ protein like)
- PKIB (cAMP-dependent protein kinase inhibitor beta)
- NAT1 (N-acetyltransferase 1)
- KIAA0825 (KIAA0825)
- FAM241A (family with sequence similarity 241 member A)
- GATA3 (GATA binding protein 3)
- TMEM25 (transmembrane protein 25)
- MRTFB (myocardin related transcription factor B)
- TAS2R13 (taste 2 receptor member 13)
- BMPR1B (bone morphogenetic protein receptor type 1B)
- ATOSA (atos homolog A)
- HAPSTR1 (HUWE1 associated protein modifying stress responses)
- GRIA2 (glutamate ionotropic receptor AMPA type subunit 2)
- ZNF552 (zinc finger protein 552)
- TAS2R50 (taste 2 receptor member 50)
- SFT2D2 (SFT2 domain containing 2)
- PHC3 (polyhomeotic homolog 3)
- TBC1D9 (TBC1 domain family member 9)
- TRPS1 (transcriptional repressor GATA binding 1)
- GPD2 (glycerol-3-phosphate dehydrogenase 2)
- CPLANE1 (ciliogenesis and planar polarity effector complex subunit 1)
- LTF (lactotransferrin)
- AGR3 (anterior gradient 3, protein disulphide isomerase family member)
- MRPS30 (mitochondrial ribosomal protein S30)
- MAGED2 (MAGE family member D2)
- IRX2 (iroquois homeobox 2)
- RAB30 (RAB30, member RAS oncogene family)
- PANK3 (pantothenate kinase 3)
- GCNT7 (glucosaminyl (N-acetyl) transferase family member 7)
- ZNF33A (zinc finger protein 33A)
- GFRA1 (GDNF family receptor alpha 1)
- KRABD5 (KRAB domain containing 5)
- WDR7 (WD repeat domain 7)
- SIDT1 (SID1 transmembrane family member 1)
- BRWD1 (bromodomain and WD repeat domain containing 1)
- LMBRD2 (LMBR1 domain containing 2)
- ZNF43 (zinc finger protein 43)
- ANKRD61 (ankyrin repeat domain 61)
- ZBTB37 (zinc finger and BTB domain containing 37)
- AVL9 (AVL9 cell migration associated)
- FSIP2 (fibrous sheath interacting protein 2)
- PURB (purine rich element binding protein B)
- TULP4 (TUB like protein 4)
- CCDC126 (coiled-coil domain containing 126)
- LRBA (LPS responsive beige-like anchor protein)
- ZNF678 (zinc finger protein 678)
- ZNF91 (zinc finger protein 91)
